Gene set: GOBP_SENSORY_PERCEPTION_OF_PAIN
Species: Mus musculus
Database: MSigDB 2026.2.Mm, GO biological process
Description: sensory perception of pain
Exact source: GO:0019233

Members (118):
- Atpsckmt (ATP synthase C subunit lysine N-methyltransferase)
- Grm3 (glutamate receptor, metabotropic 3)
- Slc45a4 (solute carrier family 45, member 4)
- Grin2d (glutamate receptor, ionotropic, NMDA2D (epsilon 4))
- Nlgn2 (neuroligin 2)
- Scn1a (sodium channel, voltage-gated, type I, alpha)
- Grm8 (glutamate receptor, metabotropic 8)
- Pnoc (prepronociceptin)
- Scn8a (sodium channel, voltage-gated, type VIII, alpha)
- Kcnk4 (potassium channel, subfamily K, member 4)
- Ccn3 (cellular communication network factor 3)
- Bace1 (beta-site APP cleaving enzyme 1)
- Mmp24 (matrix metallopeptidase 24)
- Grm5 (glutamate receptor, metabotropic 5)
- Scn2a (sodium channel, voltage-gated, type II, alpha)
- Spx (spexin hormone)
- Mapk3 (mitogen-activated protein kinase 3)
- Ntrk1 (neurotrophic tyrosine kinase, receptor, type 1)
- Ephb1 (Eph receptor B1)
- Il10ra (interleukin 10 receptor, alpha)
- Pdyn (prodynorphin)
- Ndn (necdin, MAGE family member)
- Mgll (monoglyceride lipase)
- Tac4 (tachykinin 4)
- Hoxd1 (homeobox D1)
- Filip1 (filamin A interacting protein 1)
- Kcna2 (potassium voltage-gated channel, shaker-related subfamily, member 2)
- Nipsnap1 (nipsnap homolog 1)
- Prdm12 (PR domain containing 12)
- Grin1 (glutamate receptor, ionotropic, NMDA1 (zeta 1))
- Arrb2 (arrestin, beta 2)
- Prx (periaxin)
- Comt (catechol-O-methyltransferase)
- Chrnb2 (cholinergic receptor nicotinic beta 2 subunit)
- Kcna1 (potassium voltage-gated channel, shaker-related subfamily, member 1)
- Tmem120a (transmembrane protein 120A)
- Ngf (nerve growth factor)
- Tnf (tumor necrosis factor)
- Disc1 (disrupted in schizophrenia 1)
- Fyn (Fyn proto-oncogene, Src family tyrosine kinase)
- Zfhx2 (zinc finger homeobox 2)
- Tafa4 (TAFA chemokine like family member 4)
- Smr2 (submaxillary gland androgen regulated protein 2)
- Pirt (phosphoinositide-interacting regulator of transient receptor potential channels)
- Nmur2 (neuromedin U receptor 2)
- P2rx4 (purinergic receptor P2X, ligand-gated ion channel 4)
- Cxcl12 (C-X-C motif chemokine ligand 12)
- Htr7 (5-hydroxytryptamine (serotonin) receptor 7)
- Aqp1 (aquaporin 1)
- Adora1 (adenosine A1 receptor)
- Ntsr1 (neurotensin receptor 1)
- Kcnd2 (potassium voltage-gated channel, Shal-related family, member 2)
- Cacnb3 (calcium channel, voltage-dependent, beta 3 subunit)
- Grin2a (glutamate receptor, ionotropic, NMDA2A (epsilon 1))
- Grin2b (glutamate receptor, ionotropic, NMDA2B (epsilon 2))
- Ccl3 (C-C motif chemokine ligand 3)
- Smr3a (submaxillary gland androgen regulated protein 3A)
- Chrna4 (cholinergic receptor, nicotinic, alpha polypeptide 4)
- Scn5a (sodium channel, voltage-gated, type V, alpha)
- Cdk5 (cyclin dependent kinase 5)
- Trpa1 (transient receptor potential cation channel, subfamily A, member 1)
- Itga2 (integrin alpha 2)
- Penk (preproenkephalin)
- Nr2f6 (nuclear receptor subfamily 2, group F, member 6)
- Cartpt (CART prepropeptide)
- Cacna1e (calcium channel, voltage-dependent, R type, alpha 1E subunit)
- P2rx7 (purinergic receptor P2X, ligand-gated ion channel, 7)
- Phf24 (PHD finger protein 24)
- Iapp (islet amyloid polypeptide)
- Acp3 (acid phosphatase 3)
- Mapk1 (mitogen-activated protein kinase 1)
- Ptges (prostaglandin E synthase)
- Dlg2 (discs large MAGUK scaffold protein 2)
- Cxcr4 (C-X-C motif chemokine receptor 4)
- Pawr (pro-apoptotic WT1 regulator)
- Lxn (latexin)
- Npy1r (neuropeptide Y receptor Y1)
- Nmu (neuromedin U)
- Mme (membrane metallo endopeptidase)
- C3 (complement component 3)
- Scn10a (sodium channel, voltage-gated, type X, alpha)
- Oprk1 (opioid receptor, kappa 1)
- Asic3 (acid-sensing ion channel 3)
- Mc1r (melanocortin 1 receptor)
- Grm1 (glutamate receptor, metabotropic 1)
- Kcnip3 (Kv channel interacting protein 3, calsenilin)
- Scn11a (sodium channel, voltage-gated, type XI, alpha)
- Scn3a (sodium channel, voltage-gated, type III, alpha)
- Nrg1 (neuregulin 1)
- Tac1 (tachykinin 1)
- Trpv1 (transient receptor potential cation channel, subfamily V, member 1)
- Scrn3 (secernin 3)
- Oprm1 (opioid receptor, mu 1)
- Gip (gastric inhibitory polypeptide)
- Mecp2 (methyl CpG binding protein 2)
- Il18 (interleukin 18)
- Chrna5 (cholinergic receptor, nicotinic, alpha polypeptide 5)
- Ccl2 (C-C motif chemokine ligand 2)
- Tlr4 (toll-like receptor 4)
- Scn9a (sodium channel, voltage-gated, type IX, alpha)
- Gpr171 (G protein-coupled receptor 171)
- Retreg1 (reticulophagy regulator 1)
- Oprl1 (opioid receptor-like 1)
- Hoxb8 (homeobox B8)
- Fto (FTO alpha-ketoglutarate dependent dioxygenase)
- Pomk (protein-O-mannose kinase)
- Ano1 (anoctamin 1, calcium activated chloride channel)
- Fabp5 (fatty acid binding protein 5, epidermal)
- Smr2l (submaxillary gland androgen regulated protein 2 like)
- Mrgprx1 (MAS-related GPR, member X1)
- Calca (calcitonin/calcitonin-related polypeptide, alpha)
- Scn4a (sodium channel, voltage-gated, type IV, alpha)
- Aloxe3 (arachidonate lipoxygenase 3)
- Htr2a (5-hydroxytryptamine (serotonin) receptor 2A)
- Ccr2 (C-C motif chemokine receptor 2)
- Rnf170 (ring finger protein 170)
- Il10 (interleukin 10)
- Tmem100 (transmembrane protein 100)
